Organism: Drosophila melanogaster
Source: Alliance of Genome Resources curated wild-type expression (part 1 of 4)

Genes expressed here (1272):
- 18w: (embryonic stage 14, in situ reporter) PMID:28305845; (embryonic stage 13, in situ reporter) PMID:28305845; 8 more
- 7B2: (embryonic stage 16, RNA in situ); (embryonic stage 15, RNA in situ); 2 more
- Ace: (embryonic stage 14, RNA in situ); (embryonic stage 13, RNA in situ); 2 more
- Acf: (embryonic stage 15, RNA in situ); (embryonic stage 13, RNA in situ); 2 more
- achi: (embryonic stage 15, RNA in situ); (embryonic stage 13, RNA in situ); 2 more
- acj6: (embryonic stage 14, immunohistochemistry) PMID:10804181; (embryonic stage 13, immunohistochemistry) PMID:10804181
- Ack-like: (embryonic stage 15, RNA in situ); (embryonic stage 14, RNA in situ); 2 more
- Acn: (embryonic stage 16, RNA in situ); (embryonic stage 13, RNA in situ); 2 more
- Actn (alpha actinin): (embryonic stage 15, RNA in situ); (embryonic stage 16, RNA in situ); 2 more
- Ada2a (transcriptional Adaptor 2a): (embryonic stage 14, RNA in situ); (embryonic stage 13, RNA in situ); 2 more
- Ada2b: (embryonic stage 15, RNA in situ); (embryonic stage 16, RNA in situ); 2 more
- Ada3: (embryonic stage 13, RNA in situ); (embryonic stage 15, RNA in situ); 2 more
- Adar: (embryonic stage 14, RNA in situ) PMID:25414802
- Adat1: (embryonic stage 16, RNA in situ) PMID:10629039; (embryonic stage 14, RNA in situ) PMID:10629039; 3 more
- ADD1: (embryonic stage 14, RNA in situ); (embryonic stage 13, RNA in situ); 2 more
- Adf1: (embryonic stage 14, RNA in situ); (embryonic stage 16, RNA in situ); 2 more
- Adh: (embryonic stage 13, RNA in situ); (embryonic stage 14, RNA in situ); 2 more
- Adhr: (embryonic stage 16, RNA in situ); (embryonic stage 15, RNA in situ); 2 more
- aft (adrift): (embryonic stage, immunohistochemistry) PMID:10068643
- Agps: (embryonic stage 15, RNA in situ); (embryonic stage 14, RNA in situ); 2 more
- AhcyL1: (embryonic stage 14, RNA in situ); (embryonic stage 13, RNA in situ); 2 more
- Akt: (embryonic stage 13, RNA in situ); (embryonic stage 15, RNA in situ); 2 more
- Alh: (embryonic stage 13, RNA in situ); (embryonic stage 14, RNA in situ); 2 more
- aln: (embryonic stage 15, RNA in situ); (embryonic stage 16, RNA in situ); 2 more
- alpha-Catr: (embryonic stage 13, RNA in situ); (embryonic stage 15, RNA in situ); 2 more
- alpha-Man-Ib: (embryonic stage 16, RNA in situ); (embryonic stage 15, RNA in situ); 2 more
- alpha-Man-IIa: (embryonic stage 13, RNA in situ); (embryonic stage 16, RNA in situ); 2 more
- alpha-Spec: (embryonic stage 15, RNA in situ); (embryonic stage 16, RNA in situ); 2 more
- alpha4GT1: (embryonic stage 14, RNA in situ) PMID:19252929; (embryonic stage 16, RNA in situ) PMID:19252929; 1 more
- alphaSnap: (embryonic stage 14, RNA in situ); (embryonic stage 15, RNA in situ); 2 more
- amon: (embryonic stage 13, RNA in situ); (embryonic stage 16, northern) PMID:10436051; 4 more
- Amy-d: (embryonic stage 13, RNA in situ); (embryonic stage 15, RNA in situ); 2 more
- Amy-p: (embryonic stage 16, RNA in situ); (embryonic stage 15, RNA in situ); 2 more
- Ank2: (embryonic stage 15, immunohistochemistry) PMID:10844021; (embryonic stage 15, RNA in situ); 9 more
- Ankle2: (embryonic stage 13, RNA in situ); (embryonic stage 14, RNA in situ); 2 more
- Aos1: (embryonic stage 15, RNA in situ); (embryonic stage 14, RNA in situ); 2 more
- ap: (embryonic stage 14, RNA in situ); (embryonic stage 13, RNA in situ); 3 more
- AP-2alpha: (embryonic stage 13, RNA in situ); (embryonic stage 15, RNA in situ); 3 more
- Aplip1 (APPL-interacting protein 1): (embryonic stage 16, RNA in situ); (embryonic stage 13, RNA in situ); 2 more
- Appl: (embryonic stage 15, RNA in situ); (embryonic stage 13, RNA in situ); 2 more
- Aps (Aps pyrophosphatase): (embryonic stage 14, RNA in situ); (embryonic stage 16, RNA in situ); 2 more
- apt: (embryonic stage 16, RNA in situ); (embryonic stage 14, RNA in situ); 2 more
- Apt1: (embryonic stage 14, RNA in situ); (embryonic stage 15, RNA in situ); 2 more
- Arf6: (embryonic stage 16, RNA in situ); (embryonic stage 14, RNA in situ); 2 more
- Argk1: (embryonic stage 15, RNA in situ); (embryonic stage 16, RNA in situ); 2 more
- ArgRS: (embryonic stage 14, RNA in situ); (embryonic stage 15, RNA in situ); 2 more
- Arl6IP1: (embryonic stage 15, RNA in situ); (embryonic stage 16, RNA in situ); 2 more
- Arl8: (embryonic stage 14, RNA in situ); (embryonic stage 15, RNA in situ); 2 more
- Arp1: (embryonic stage 13, RNA in situ); (embryonic stage 16, RNA in situ); 2 more
- Arp2: (embryonic stage 16, RNA in situ); (embryonic stage 15, RNA in situ); 2 more
- Arp5: (embryonic stage 14, RNA in situ); (embryonic stage 13, RNA in situ); 2 more
- Art4: (embryonic stage 13, RNA in situ); (embryonic stage 16, RNA in situ); 2 more
- Asciz: (embryonic stage 13, RNA in situ); (embryonic stage 14, RNA in situ); 2 more
- ase (asense): (embryonic stage 13, RNA in situ); (embryonic stage 16, RNA in situ); 2 more
- asf1: (embryonic stage 14, RNA in situ); (embryonic stage 16, RNA in situ); 2 more
- asp: (embryonic stage 16, RNA in situ); (embryonic stage 15, RNA in situ); 2 more
- AspRS-m: (embryonic stage 15, RNA in situ); (embryonic stage 13, RNA in situ); 2 more
- AstC: (embryonic stage 15, RNA in situ); (embryonic stage 13, RNA in situ); 2 more
- Atat: (embryonic stage 15, RNA in situ); (embryonic stage 14, RNA in situ); 2 more
- Atg1 (Autophagy-related 1): (embryonic stage 14, RNA in situ); (embryonic stage 15, RNA in situ); 2 more
- Atg3 (Autophagy-related 3): (embryonic stage 13, RNA in situ); (embryonic stage 16, RNA in situ); 2 more
- Atg4b: (embryonic stage 14, RNA in situ); (embryonic stage 15, RNA in situ); 2 more
- ATP8A: (embryonic stage 15, RNA in situ); (embryonic stage 16, RNA in situ); 2 more
- Atu: (embryonic stage 15, RNA in situ); (embryonic stage 16, RNA in situ); 2 more
- aurB: (embryonic stage 15, RNA in situ); (embryonic stage 16, RNA in situ); 2 more
- aus: (embryonic stage 15, RNA in situ); (embryonic stage 14, RNA in situ); 2 more
- Awh: (embryonic stage 14, RNA in situ); (embryonic stage 13, RNA in situ); 2 more
- axo: (embryonic stage, immunohistochemistry) PMID:10037607
- B-H1: (embryonic stage 13, RNA in situ); (embryonic stage 15, RNA in situ); 2 more
- B-H2 (BarH2): (embryonic stage 16, RNA in situ); (embryonic stage 14, RNA in situ); 2 more
- B52: (embryonic stage 15, RNA in situ); (embryonic stage 16, RNA in situ); 2 more
- babos: (embryonic stage 14, RNA in situ); (embryonic stage 16, RNA in situ); 2 more
- Bacc (Bacchus): (embryonic stage 15, RNA in situ); (embryonic stage 14, RNA in situ); 2 more
- Baldspot: (embryonic stage 16, RNA in situ); (embryonic stage 15, RNA in situ); 2 more
- ball: (late embryonic stage, RNA in situ) PMID:25190057
- Bap111: (embryonic stage 14, RNA in situ); (embryonic stage 15, RNA in situ); 2 more
- Bap170: (embryonic stage 15, RNA in situ); (embryonic stage 16, RNA in situ); 2 more
- Bap55: (embryonic stage 13, RNA in situ); (embryonic stage 15, RNA in situ); 2 more
- Bap60: (embryonic stage 14, RNA in situ); (embryonic stage 14, RNA in situ) PMID:16083904; 3 more
- barr: (embryonic stage 14, RNA in situ); (embryonic stage 13, RNA in situ); 2 more
- BCL7-like: (embryonic stage 14, RNA in situ); (embryonic stage 13, RNA in situ); 2 more
- bdwf: (embryonic stage 16, RNA in situ); (embryonic stage 15, RNA in situ); 2 more
- BEAF-32: (embryonic stage 16, RNA in situ); (embryonic stage 15, RNA in situ); 2 more
- beat-IIa: (embryonic stage 16, RNA in situ); (embryonic stage 14, RNA in situ); 2 more
- beat-IIIc: (embryonic stage 15, RNA in situ); (embryonic stage 14, RNA in situ); 2 more
- beat-Va: (embryonic stage 15, RNA in situ); (embryonic stage 14, RNA in situ); 2 more
- ben: (embryonic stage 16, RNA in situ); (embryonic stage 13, RNA in situ); 2 more
- Bgb: (embryonic stage 15, RNA in situ); (embryonic stage 16, RNA in situ); 2 more
- bib: (embryonic stage 16, RNA in situ); (embryonic stage 14, RNA in situ); 2 more
- Bili: (embryonic stage 14, RNA in situ); (embryonic stage 16, RNA in situ); 2 more
- Bin1: (embryonic stage 15, RNA in situ); (embryonic stage 16, RNA in situ); 2 more
- bin3: (embryonic stage 14, RNA in situ); (embryonic stage 15, RNA in situ); 2 more
- Boh1: (embryonic stage 13, RNA in situ); (embryonic stage 15, RNA in situ); 2 more
- borr: (embryonic stage 16, RNA in situ); (embryonic stage 13, RNA in situ); 2 more
- botv: (embryonic stage 14, RNA in situ); (embryonic stage 13, RNA in situ); 2 more
- br: (embryonic stage 13, RNA in situ); (embryonic stage 15, RNA in situ); 2 more
- brat: (embryonic stage 15, RNA in situ) PMID:10949924; (embryonic stage 15, RNA in situ); 10 more
- Brd7-9: (embryonic stage 13, RNA in situ); (embryonic stage 15, RNA in situ); 2 more
- Brf: (embryonic stage 16, RNA in situ); (embryonic stage 14, RNA in situ); 2 more
- bru3: (embryonic stage 15, RNA in situ); (embryonic stage 14, RNA in situ); 2 more
- bsh: (embryonic stage 14, RNA in situ); (embryonic stage 13, RNA in situ); 2 more
- bsk: (embryonic stage 16, RNA in situ); (embryonic stage 13, RNA in situ); 3 more
- BtbVII: (embryonic stage 16, RNA in situ); (embryonic stage 13, RNA in situ); 2 more
- btd (buttonhead): (embryonic stage 16, RNA in situ); (embryonic stage 13, RNA in situ); 2 more
- Btk: (embryonic stage 13, RNA in situ); (embryonic stage 16, RNA in situ); 2 more
- Bub3: (embryonic stage 15, RNA in situ); (embryonic stage 16, RNA in situ); 2 more
- bumpel: (embryonic stage 13, RNA in situ); (embryonic stage 15, RNA in situ); 2 more
- Bx: (embryonic stage 16, RNA in situ); (embryonic stage 15, RNA in situ); 2 more
- C15: (embryonic stage 16, RNA in situ); (embryonic stage 15, RNA in situ); 2 more
- C1GalTA: (embryonic stage 16, RNA in situ); (embryonic stage 15, RNA in situ); 2 more
- cac: (embryonic stage 15, RNA in situ); (embryonic stage 16, RNA in situ); 2 more
- Cadps: (embryonic stage 13, RNA in situ); (embryonic stage 15, RNA in situ); 2 more
- Caf1-55: (embryonic stage 15, RNA in situ); (embryonic stage 16, RNA in situ); 2 more
- caly: (embryonic stage 16, RNA in situ); (embryonic stage 13, RNA in situ); 2 more
- Cam: (embryonic stage 16, RNA in situ); (embryonic stage 16, RNA in situ) PMID:1280154; 7 more
- CaMKII: (embryonic stage 13, RNA in situ); (embryonic stage 16, RNA in situ); 2 more
- Camta: (embryonic stage 16, RNA in situ); (embryonic stage 13, RNA in situ); 2 more
- CanB: (embryonic stage 16, RNA in situ); (embryonic stage 14, RNA in situ); 2 more
- Cap-D2: (embryonic stage 14, RNA in situ); (embryonic stage 13, RNA in situ); 2 more
- Cap-G: (embryonic stage 16, RNA in situ); (embryonic stage 13, RNA in situ); 2 more
- caps: (embryonic stage 14, in situ reporter) PMID:28305845; (embryonic stage 16, in situ reporter) PMID:28305845; 6 more
- capt: (embryonic stage 16, RNA in situ); (embryonic stage 15, RNA in situ); 2 more
- cas: (embryonic stage 14, RNA in situ); (embryonic stage 13, RNA in situ); 2 more
- CASK (CASK): (embryonic stage 14, RNA in situ); (embryonic stage 13, RNA in situ); 2 more
- Cbp53E: (embryonic stage 15, RNA in situ); (embryonic stage 16, RNA in situ); 2 more
- CD98hc: (embryonic stage 15, RNA in situ); (embryonic stage 14, RNA in situ); 2 more
- Cdk1: (embryonic stage 16, RNA in situ); (embryonic stage 14, RNA in situ); 2 more
- Cdk2: (embryonic stage 15, RNA in situ); (embryonic stage 14, RNA in situ); 2 more
- CDK2AP1: (embryonic stage 15, RNA in situ); (embryonic stage 13, RNA in situ); 2 more
- Cdk7: (embryonic stage 14, RNA in situ); (embryonic stage 16, RNA in situ); 2 more
- Ced-12: (embryonic stage 15, RNA in situ); (embryonic stage 14, RNA in situ); 2 more
- Cen: (embryonic stage 13, RNA in situ); (embryonic stage 16, RNA in situ); 2 more
- CenG1A: (embryonic stage 15, RNA in situ); (embryonic stage 13, RNA in situ); 2 more
- Cenp-C: (embryonic stage 15, RNA in situ); (embryonic stage 16, RNA in situ); 2 more
- Cep135: (embryonic stage 15, RNA in situ); (embryonic stage 16, RNA in situ); 2 more
- cerv: (embryonic stage 15, RNA in situ); (embryonic stage 14, RNA in situ); 2 more
- cg: (embryonic stage 14, RNA in situ); (embryonic stage 15, RNA in situ); 2 more
- CG10098: (embryonic stage 15, RNA in situ); (embryonic stage 16, RNA in situ); 2 more
- CG10132: (embryonic stage 16, RNA in situ); (embryonic stage 13, RNA in situ); 2 more
- CG10147: (embryonic stage 16, RNA in situ); (embryonic stage 14, RNA in situ); 2 more
- CG10151: (embryonic stage 15, RNA in situ); (embryonic stage 14, RNA in situ); 2 more
- CG10338: (embryonic stage 14, RNA in situ); (embryonic stage 15, RNA in situ); 2 more
- CG10359: (embryonic stage 14, RNA in situ); (embryonic stage 16, RNA in situ); 2 more
- CG10479: (embryonic stage 14, RNA in situ); (embryonic stage 15, RNA in situ); 2 more
- CG10638: (embryonic stage 13, RNA in situ); (embryonic stage 15, RNA in situ); 2 more
- CG10737: (embryonic stage 14, RNA in situ); (embryonic stage 15, RNA in situ); 2 more
- CG10804: (embryonic stage 16, RNA in situ); (embryonic stage 15, RNA in situ); 2 more
- CG10979: (embryonic stage 13, RNA in situ); (embryonic stage 16, RNA in situ); 2 more
- CG11007: (embryonic stage 13, RNA in situ); (embryonic stage 16, RNA in situ); 2 more
- CG11076: (embryonic stage 15, RNA in situ); (embryonic stage 13, RNA in situ); 2 more
- CG11122: (embryonic stage 15, RNA in situ); (embryonic stage 14, RNA in situ); 2 more
- CG11151: (embryonic stage 13, RNA in situ); (embryonic stage 14, RNA in situ); 2 more
- CG11164: (embryonic stage 16, RNA in situ); (embryonic stage 14, RNA in situ); 2 more
- CG11247: (embryonic stage 13, RNA in situ); (embryonic stage 15, RNA in situ); 2 more
- CG11248: (embryonic stage 13, RNA in situ); (embryonic stage 15, RNA in situ); 2 more
- CG11317: (embryonic stage 14, RNA in situ); (embryonic stage 15, RNA in situ); 2 more
- CG11444: (embryonic stage 16, RNA in situ); (embryonic stage 13, RNA in situ); 2 more
- CG11456: (embryonic stage 14, RNA in situ); (embryonic stage 16, RNA in situ); 2 more
- CG11504: (embryonic stage 13, RNA in situ); (embryonic stage 15, RNA in situ); 2 more
- CG11560: (embryonic stage 15, RNA in situ); (embryonic stage 13, RNA in situ); 2 more
- CG11593: (embryonic stage 15, RNA in situ); (embryonic stage 14, RNA in situ); 2 more
- CG11883: (embryonic stage 15, RNA in situ); (embryonic stage 13, RNA in situ); 2 more
- CG11902: (embryonic stage 13, RNA in situ); (embryonic stage 15, RNA in situ); 2 more
- CG11906: (embryonic stage 13, RNA in situ); (embryonic stage 14, RNA in situ); 2 more
- CG12054: (embryonic stage 16, RNA in situ); (embryonic stage 15, RNA in situ); 2 more
- CG12177: (embryonic stage 13, RNA in situ); (embryonic stage 15, RNA in situ); 2 more
- CG12236: (embryonic stage 16, RNA in situ); (embryonic stage 14, RNA in situ); 2 more
- CG12239: (embryonic stage 13, RNA in situ); (embryonic stage 14, RNA in situ); 2 more
- CG12299: (embryonic stage 13, RNA in situ); (embryonic stage 14, RNA in situ); 2 more
- CG1233: (embryonic stage 13, RNA in situ); (embryonic stage 16, RNA in situ); 2 more
- CG12391: (embryonic stage 13, RNA in situ); (embryonic stage 15, RNA in situ); 2 more
- CG12576: (embryonic stage 13, RNA in situ); (embryonic stage 14, RNA in situ); 2 more
- CG12592: (embryonic stage 13, RNA in situ); (embryonic stage 15, RNA in situ); 2 more
- CG12605: (embryonic stage 16, RNA in situ); (embryonic stage 14, RNA in situ); 2 more
- CG12708: (embryonic stage 14, RNA in situ); (embryonic stage 16, RNA in situ); 2 more
- CG12817: (embryonic stage 16, RNA in situ); (embryonic stage 13, RNA in situ); 2 more
- CG12942: (embryonic stage 15, RNA in situ); (embryonic stage 13, RNA in situ); 2 more
- CG13248: (embryonic stage 15, RNA in situ); (embryonic stage 13, RNA in situ); 2 more
- CG13287: (embryonic stage 14, RNA in situ); (embryonic stage 13, RNA in situ); 2 more
- CG13305: (embryonic stage 14, RNA in situ); (embryonic stage 13, RNA in situ); 2 more
- CG13532: (embryonic stage 15, RNA in situ); (embryonic stage 16, RNA in situ); 2 more
- CG1354: (embryonic stage 13, RNA in situ); (embryonic stage 15, RNA in situ); 2 more
- CG13893: (embryonic stage 15, RNA in situ); (embryonic stage 16, RNA in situ); 2 more
- CG13894: (embryonic stage 14, RNA in situ); (embryonic stage 15, RNA in situ); 2 more
- CG13912: (embryonic stage 13, RNA in situ); (embryonic stage 14, RNA in situ); 2 more
- CG13920: (embryonic stage 16, RNA in situ); (embryonic stage 15, RNA in situ); 2 more
- CG13928: (embryonic stage 15, RNA in situ); (embryonic stage 16, RNA in situ); 2 more
- CG14042: (embryonic stage 13, RNA in situ); (embryonic stage 16, RNA in situ); 2 more
- CG14186: (embryonic stage 13, RNA in situ); (embryonic stage 16, RNA in situ); 2 more
- CG14314: (embryonic stage 14, RNA in situ); (embryonic stage 16, RNA in situ); 2 more
- CG14321: (embryonic stage 13, RNA in situ); (embryonic stage 16, RNA in situ); 2 more
- CG14408 (uncharacterized protein): (embryonic stage 13, RNA in situ); (embryonic stage 15, RNA in situ); 2 more
- CG1463 (uncharacterized protein): (embryonic stage 15, RNA in situ); (embryonic stage 16, RNA in situ); 2 more
- CG14712: (embryonic stage 14, RNA in situ); (embryonic stage 13, RNA in situ); 2 more
- CG14762: (embryonic stage 13, RNA in situ); (embryonic stage 16, RNA in situ); 2 more
- CG14767: (embryonic stage 14, RNA in situ); (embryonic stage 16, RNA in situ); 2 more
- CG14868: (embryonic stage 15, RNA in situ); (embryonic stage 13, RNA in situ); 2 more
- CG14883: (embryonic stage 14, RNA in situ); (embryonic stage 15, RNA in situ); 2 more
- CG14989: (embryonic stage 13, RNA in situ); (embryonic stage 16, RNA in situ); 2 more
- CG15012: (embryonic stage 15, RNA in situ); (embryonic stage 14, RNA in situ); 2 more
- CG15097: (embryonic stage 15, RNA in situ); (embryonic stage 14, RNA in situ); 2 more
- CG15118: (embryonic stage 13, RNA in situ); (embryonic stage 15, RNA in situ); 2 more
- CG15141: (embryonic stage 15, RNA in situ); (embryonic stage 16, RNA in situ); 2 more
- CG15236: (embryonic stage 16, RNA in situ); (embryonic stage 13, RNA in situ); 2 more
- CG15258: (embryonic stage 13, RNA in situ); (embryonic stage 14, RNA in situ); 2 more
- CG15651: (embryonic stage 16, RNA in situ); (embryonic stage 14, RNA in situ); 2 more
- CG15715: (embryonic stage 14, RNA in situ); (embryonic stage 16, RNA in situ); 2 more
- CG15765: (embryonic stage 13, RNA in situ); (embryonic stage 14, RNA in situ); 2 more
- CG15812: (embryonic stage 15, RNA in situ); (embryonic stage 16, RNA in situ); 2 more
- CG1620: (embryonic stage 14, RNA in situ); (embryonic stage 15, RNA in situ); 2 more
- CG1622: (embryonic stage 14, RNA in situ); (embryonic stage 16, RNA in situ); 2 more
- CG1663 (uncharacterized protein): (embryonic stage 13, RNA in situ); (embryonic stage 15, RNA in situ); 2 more
- CG1677 (uncharacterized protein): (embryonic stage 16, RNA in situ); (embryonic stage 15, RNA in situ); 2 more
- CG16896 (uncharacterized protein): (embryonic stage 14, RNA in situ); (embryonic stage 13, RNA in situ); 2 more
- CG16952: (embryonic stage 14, RNA in situ); (embryonic stage 13, RNA in situ); 2 more
- CG16953: (embryonic stage 13, RNA in situ); (embryonic stage 15, RNA in situ); 2 more
- CG17124: (embryonic stage 16, RNA in situ); (embryonic stage 15, RNA in situ); 2 more
- CG17321 (uncharacterized protein): (embryonic stage 13, RNA in situ); (embryonic stage 15, RNA in situ); 2 more
- CG17328: (embryonic stage 16, RNA in situ); (embryonic stage 13, RNA in situ); 2 more
- CG17385: (embryonic stage 14, RNA in situ); (embryonic stage 15, RNA in situ); 2 more
- CG17568: (embryonic stage 16, RNA in situ); (embryonic stage 13, RNA in situ); 2 more
- CG17612: (embryonic stage 16, RNA in situ); (embryonic stage 13, RNA in situ); 2 more
- CG17646: (embryonic stage 14, RNA in situ); (embryonic stage 13, RNA in situ); 2 more
- CG17724: (embryonic stage 14, RNA in situ); (embryonic stage 15, RNA in situ); 2 more
- CG17803: (embryonic stage 13, RNA in situ); (embryonic stage 15, RNA in situ); 2 more
- CG18011: (embryonic stage 15, RNA in situ); (embryonic stage 16, RNA in situ); 2 more
- CG18476: (embryonic stage 13, RNA in situ); (embryonic stage 16, RNA in situ); 2 more
- CG18599: (embryonic stage 15, RNA in situ); (embryonic stage 13, RNA in situ); 2 more
- CG18766: (embryonic stage 13, RNA in situ); (embryonic stage 15, RNA in situ); 2 more
- CG1910: (embryonic stage 16, RNA in situ); (embryonic stage 15, RNA in situ); 2 more
- CG1943: (embryonic stage 16, RNA in situ); (embryonic stage 13, RNA in situ); 2 more
- CG2147: (embryonic stage 15, RNA in situ); (embryonic stage 13, RNA in situ); 2 more
- CG2225 (uncharacterized protein): (embryonic stage 14, RNA in situ); (embryonic stage 13, RNA in situ); 2 more
- CG2656: (embryonic stage 15, RNA in situ); (embryonic stage 13, RNA in situ); 2 more
- CG2865: (embryonic stage 14, RNA in situ); (embryonic stage 13, RNA in situ); 2 more
- CG30001: (embryonic stage 13, RNA in situ); (embryonic stage 15, RNA in situ); 2 more
- CG3008: (embryonic stage 13, RNA in situ); (embryonic stage 14, RNA in situ); 2 more
- CG30105: (embryonic stage 16, RNA in situ); (embryonic stage 15, RNA in situ); 2 more
- CG30116: (embryonic stage 13, RNA in situ); (embryonic stage 14, RNA in situ); 2 more
- CG30122: (embryonic stage 13, RNA in situ); (embryonic stage 16, RNA in situ); 2 more
- CG30172: (embryonic stage 14, RNA in situ); (embryonic stage 13, RNA in situ); 2 more
- CG30403: (embryonic stage 13, RNA in situ); (embryonic stage 14, RNA in situ); 2 more
- CG30467 (uncharacterized protein): (embryonic stage 15, RNA in situ); (embryonic stage 13, RNA in situ); 2 more
- CG30496 (uncharacterized protein): (embryonic stage 13, RNA in situ); (embryonic stage 15, RNA in situ); 2 more
- CG3078: (embryonic stage 15, RNA in situ); (embryonic stage 14, RNA in situ); 2 more
- CG31088: (embryonic stage 14, RNA in situ); (embryonic stage 13, RNA in situ); 2 more
- CG31122: (embryonic stage 13, RNA in situ); (embryonic stage 14, RNA in situ); 2 more
- CG31200: (embryonic stage 16, RNA in situ); (embryonic stage 15, RNA in situ); 2 more
- CG31365 (uncharacterized protein): (embryonic stage 15, RNA in situ); (embryonic stage 14, RNA in situ); 2 more
- CG31368 (uncharacterized protein): (embryonic stage 16, RNA in situ); (embryonic stage 15, RNA in situ); 2 more
- CG31650: (embryonic stage 15, RNA in situ); (embryonic stage 16, RNA in situ); 2 more
- CG31663: (embryonic stage 16, RNA in situ); (embryonic stage 15, RNA in situ); 2 more
- CG3168: (embryonic stage 16, RNA in situ); (embryonic stage 15, RNA in situ); 2 more
- CG3176: (embryonic stage 15, RNA in situ); (embryonic stage 13, RNA in situ); 2 more
- CG3184: (embryonic stage 16, RNA in situ); (embryonic stage 13, RNA in situ); 2 more
- CG31875 (uncharacterized protein): (embryonic stage 16, RNA in situ); (embryonic stage 14, RNA in situ); 2 more
- CG3198: (embryonic stage 14, RNA in situ); (embryonic stage 16, RNA in situ); 2 more
- CG32066: (embryonic stage 13, RNA in situ); (embryonic stage 16, RNA in situ); 2 more
- CG32176: (embryonic stage 16, RNA in situ); (embryonic stage 14, RNA in situ); 2 more
- CG32204: (embryonic stage 13, RNA in situ); (embryonic stage 15, RNA in situ); 2 more
- CG32237: (embryonic stage 16, RNA in situ); (embryonic stage 14, RNA in situ); 2 more
- CG32486: (embryonic stage 14, RNA in situ); (embryonic stage 16, RNA in situ); 2 more
- CG3257: (embryonic stage 16, RNA in situ); (embryonic stage 14, RNA in situ); 2 more
- CG32809 (uncharacterized protein): (embryonic stage 14, RNA in situ); (embryonic stage 13, RNA in situ); 2 more
- CG32817: (embryonic stage 13, RNA in situ); (embryonic stage 16, RNA in situ); 2 more
- CG32982: (embryonic stage 16, RNA in situ); (embryonic stage 14, RNA in situ); 2 more
- CG33116: (embryonic stage 14, RNA in situ); (embryonic stage 16, RNA in situ); 2 more
- CG3386: (embryonic stage 16, RNA in situ); (embryonic stage 13, RNA in situ); 2 more
- CG3408: (embryonic stage 16, RNA in situ); (embryonic stage 13, RNA in situ); 2 more
- CG34155: (embryonic stage 16, RNA in situ); (embryonic stage 13, RNA in situ); 2 more
- CG3430: (embryonic stage 15, RNA in situ); (embryonic stage 13, RNA in situ); 2 more
- CG3436: (embryonic stage 14, RNA in situ); (embryonic stage 16, RNA in situ); 2 more
- CG3529: (embryonic stage 16, RNA in situ); (embryonic stage 13, RNA in situ); 2 more
- CG3544: (embryonic stage 15, RNA in situ); (embryonic stage 13, RNA in situ); 2 more
- CG3618: (embryonic stage 16, RNA in situ); (embryonic stage 15, RNA in situ); 2 more
- CG3625 (uncharacterized protein): (embryonic stage 13, RNA in situ); (embryonic stage 15, RNA in situ); 2 more
- CG3662: (embryonic stage 14, RNA in situ); (embryonic stage 15, RNA in situ); 2 more
- CG3703: (embryonic stage 15, RNA in situ); (embryonic stage 14, RNA in situ); 2 more
- CG3726: (embryonic stage 13, RNA in situ); (embryonic stage 16, RNA in situ); 2 more
- CG3732: (embryonic stage 13, RNA in situ); (embryonic stage 16, RNA in situ); 2 more
- CG3792: (embryonic stage 14, RNA in situ); (embryonic stage 13, RNA in situ); 2 more
- CG3847: (embryonic stage 15, RNA in situ); (embryonic stage 13, RNA in situ); 2 more
- CG3860: (embryonic stage 15, RNA in situ); (embryonic stage 16, RNA in situ); 2 more
- CG3955: (embryonic stage 15, RNA in situ); (embryonic stage 13, RNA in situ); 2 more
- CG4022: (embryonic stage 13, RNA in situ); (embryonic stage 15, RNA in situ); 2 more
- CG4080: (embryonic stage 13, RNA in situ); (embryonic stage 16, RNA in situ); 2 more
- CG4133 (uncharacterized protein): (embryonic stage 15, RNA in situ); (embryonic stage 14, RNA in situ); 2 more
- CG4213: (embryonic stage 14, RNA in situ); (embryonic stage 13, RNA in situ); 2 more
- CG42232: (embryonic stage 13, RNA in situ); (embryonic stage 16, RNA in situ); 2 more
- CG42268 (uncharacterized protein): (embryonic stage 13, RNA in situ); (embryonic stage 14, RNA in situ); 2 more
- CG4230: (embryonic stage 16, RNA in situ); (embryonic stage 13, RNA in situ); 2 more
- CG42319: (embryonic stage 15, RNA in situ); (embryonic stage 14, RNA in situ); 2 more
- CG42342: (embryonic stage 13, RNA in situ); (embryonic stage 15, RNA in situ); 2 more
- CG42507: (embryonic stage 14, RNA in situ); (embryonic stage 16, RNA in situ); 2 more
- CG42514: (embryonic stage 16, RNA in situ); (embryonic stage 13, RNA in situ); 2 more
- CG42673 (uncharacterized protein): (embryonic stage 15, RNA in situ); (embryonic stage 14, RNA in situ); 2 more
- CG42699: (embryonic stage 14, RNA in situ); (embryonic stage 15, RNA in situ); 2 more
- CG42724: (embryonic stage 13, RNA in situ); (embryonic stage 15, RNA in situ); 2 more
- CG42748: (embryonic stage 16, RNA in situ); (embryonic stage 13, RNA in situ); 3 more
- CG4282: (embryonic stage 14, RNA in situ); (embryonic stage 15, RNA in situ); 2 more
- CG43066: (embryonic stage 14, RNA in situ); (embryonic stage 15, RNA in situ); 2 more
- CG4328: (embryonic stage 15, RNA in situ); (embryonic stage 14, RNA in situ); 2 more
- CG43347: (embryonic stage 14, RNA in situ); (embryonic stage 15, RNA in situ); 2 more
- CG4440: (embryonic stage 13, RNA in situ); (embryonic stage 16, RNA in situ); 2 more
- CG4452: (embryonic stage 16, RNA in situ); (embryonic stage 15, RNA in situ); 2 more
- CG44774: (embryonic stage 16, RNA in situ); (embryonic stage 13, RNA in situ); 2 more
- CG44838: (embryonic stage 16, RNA in situ); (embryonic stage 15, RNA in situ); 2 more
- CG4502: (embryonic stage 15, RNA in situ); (embryonic stage 16, RNA in situ); 2 more
- CG45071: (embryonic stage 15, RNA in situ); (embryonic stage 16, RNA in situ); 2 more
- CG45075: (embryonic stage 14, RNA in situ); (embryonic stage 13, RNA in situ); 2 more
- CG4596: (embryonic stage 13, RNA in situ); (embryonic stage 14, RNA in situ); 2 more
- CG4612: (embryonic stage 13, RNA in situ); (embryonic stage 14, RNA in situ); 2 more
- CG4707: (embryonic stage 15, RNA in situ); (embryonic stage 14, RNA in situ); 2 more
- CG4820: (embryonic stage 16, RNA in situ); (embryonic stage 15, RNA in situ); 2 more
- CG4887: (embryonic stage 15, RNA in situ); (embryonic stage 14, RNA in situ); 2 more
- CG4972: (embryonic stage 14, RNA in situ); (embryonic stage 15, RNA in situ); 2 more
- CG5080: (embryonic stage 15, RNA in situ); (embryonic stage 16, RNA in situ); 2 more
- CG5098: (embryonic stage 13, RNA in situ); (embryonic stage 15, RNA in situ); 2 more
- CG5149: (embryonic stage 14, RNA in situ); (embryonic stage 13, RNA in situ); 2 more

Structure: embryonic brain
Brain of the embryo, consisting of the protocerebrum, deutocerebrum and tritocerebrum (Urbach and Technau, 2003; Crews, 2019). It develops from the procephalic neurogenic region (Urbach and Technau, 2003).
Identifier: FBbt:00001060
Parent terms: is a supraesophageal ganglion; is a brain; is a anterior ectoderm derivative; part of presumptive embryonic/larval central nervous system
Child terms with annotated genes: embryonic supraesophageal neuromere (21); embryonic dorsal procephalic subperineural glial cell (1); embryonic central brain (268)
